Relations of Homo sapiens CFTR in curated interaction databases, through Pathway Commons (part 3 of 5)

CFTR interacts with ITGA3 (IntAct/BioGRID) [PMID 26618866, 29924966]; ITGA5 (IntAct) [PMID 36012204]; ITGA6 (IntAct) [PMID 36012204]; ITGAV (IntAct) [PMID 31324722]; ITGB1 (IntAct/BioGRID) [PMID 26618866, 36012204]; ITGB4 (IntAct/BioGRID) [PMID 26618866, 31324722]; ITGB6 (IntAct) [PMID 36012204]; ITIH2 (IntAct/BioGRID) [PMID 26618866]; ITM2B (IntAct) [PMID 36012204]; ITM2C (IntAct) [PMID 35156780, 36012204]; ITPA (IntAct) [PMID 36012204]; ITPRID2 (IntAct) [PMID 29924966]; ITSN1 (IntAct) [PMID 36012204]; ITSN2 (IntAct) [PMID 36012204]; JADE1 (IntAct) [PMID 35156780]; JAGN1 (IntAct) [PMID 36012204]; JAK1 (IntAct/BioGRID) [PMID 27261451, 36012204]; JAM3 (IntAct) [PMID 36012204]; JKAMP (BioGRID) [PMID 19269966]; JPT1 (IntAct) [PMID 36012204]; JPT2 (IntAct) [PMID 36012204]; JUN (IntAct) [PMID 36012204]; JUP (IntAct) [PMID 29924966, 36012204]; KALRN (IntAct) [PMID 26618866]; KANK1 (IntAct) [PMID 36012204].
CFTR interacts with KANK2 (IntAct) [PMID 26618866]; KARS1 (IntAct) [PMID 31324722, 36012204]; KAT7 (IntAct) [PMID 36012204]; KATNAL2 (IntAct) [PMID 36012204]; KCNJ1 (BioGRID) [PMID 14604981]; KCNK3 (IntAct) [PMID 36012204]; KCNN4 (IntAct) [PMID 27092946]; KCTD12 (IntAct) [PMID 36012204]; KCTD3 (IntAct) [PMID 36012204]; KCTD5 (IntAct) [PMID 36012204]; KDELR1 (IntAct/BioGRID) [PMID 26618866]; KDELR2 (IntAct/BioGRID) [PMID 26618866]; KDELR3 (IntAct) [PMID 26618866]; KHDRBS1 (IntAct) [PMID 36012204]; KHSRP (IntAct/BioGRID) [PMID 26618866, 36012204]; KIAA0319L (IntAct) [PMID 36012204]; KIAA1549 (IntAct) [PMID 36012204]; KIAA1671 (IntAct) [PMID 36012204]; KIDINS220 (IntAct) [PMID 36012204]; KIF11 (IntAct/BioGRID) [PMID 17110338, 36012204]; KIF12 (IntAct) [PMID 35156780]; KIF13B (IntAct) [PMID 36012204]; KIF14 (IntAct) [PMID 36012204]; KIF16B (IntAct) [PMID 36012204]; KIF1A (IntAct) [PMID 36012204].
CFTR interacts with KIF22 (IntAct) [PMID 36012204]; KIF23 (IntAct) [PMID 36012204]; KIF2A (IntAct) [PMID 36012204]; KIF3A (BioGRID) [PMID 17110338]; KIF5B (IntAct/BioGRID) [PMID 17110338, 29924966, 36012204]; KIF5C (BioGRID) [PMID 17110338]; KIFBP (IntAct) [PMID 36012204]; KIRREL1 (IntAct) [PMID 36012204]; KLC1 (IntAct) [PMID 36012204]; KLC2 (IntAct) [PMID 36012204]; KLC4 (IntAct) [PMID 36012204]; KLHDC10 (IntAct/BioGRID) [PMID 26618866, 29924966, 31324722]; KLHDC7B (IntAct) [PMID 35156780]; KLHL18 (IntAct) [PMID 35156780]; KLHL22 (IntAct/BioGRID) [PMID 26618866, 29924966]; KLHL26 (IntAct) [PMID 29924966]; KLK14 (IntAct) [PMID 35156780]; KLRG2 (IntAct) [PMID 36012204]; KPLCE (IntAct/BioGRID) [PMID 26618866]; KPNA1 (IntAct) [PMID 36012204]; KPNA2 (IntAct/BioGRID) [PMID 26618866, 36012204]; KPNA3 (IntAct) [PMID 36012204]; KPNA4 (IntAct) [PMID 36012204]; KPNA5 (IntAct) [PMID 26618866, 35156780]; KPNA6 (IntAct/BioGRID) [PMID 26618866, 36012204].
CFTR interacts with KPNB1 (IntAct/BioGRID) [PMID 17110338, 26618866, 29924966, 31324722, 36012204]; KPRP (IntAct/BioGRID) [PMID 26618866, 31324722]; KRAS (IntAct/BioGRID) [PMID 30639242, 36012204]; KRT1 (IntAct) [PMID 36012204]; KRT10 (IntAct) [PMID 22038833, 36012204]; KRT13 (IntAct) [PMID 31324722, 35156780]; KRT14 (IntAct) [PMID 36012204]; KRT16 (IntAct) [PMID 31324722, 36012204]; KRT17 (IntAct) [PMID 22038833, 36012204]; KRT18 (IntAct/BioGRID) [PMID 22038833, 26618866, 29924966, 36012204]; KRT2 (IntAct) [PMID 36012204]; KRT23 (IntAct/BioGRID) [PMID 26618866]; KRT31 (IntAct) [PMID 31324722, 35156780]; KRT33A (IntAct/BioGRID) [PMID 26618866]; KRT33B (IntAct) [PMID 31324722]; KRT34 (IntAct) [PMID 31324722]; KRT5 (IntAct) [PMID 36012204]; KRT6A (IntAct) [PMID 31324722, 36012204]; KRT6C (IntAct) [PMID 31324722, 36012204]; KRT7 (IntAct/BioGRID) [PMID 26618866]; KRT72 (IntAct/BioGRID) [PMID 26618866]; KRT74 (IntAct) [PMID 31324722]; KRT77 (IntAct) [PMID 31324722, 36012204]; KRT78 (IntAct) [PMID 36012204]; KRT8 (IntAct) [PMID 22038833, 36012204].
CFTR interacts with KRT80 (IntAct/BioGRID) [PMID 26618866, 36012204]; KRT84 (IntAct) [PMID 31324722]; KRT85 (IntAct) [PMID 31324722]; KRT86 (IntAct) [PMID 36012204]; KRT87P (IntAct) [PMID 29924966]; KRT9 (IntAct) [PMID 22038833, 36012204]; KRTAP26-1 (IntAct) [PMID 35156780]; KRTCAP2 (IntAct) [PMID 36012204]; KTN1 (IntAct) [PMID 26618866, 36012204]; KYAT3 (IntAct) [PMID 36012204]; L2HGDH (IntAct) [PMID 36012204]; LAMA3 (IntAct) [PMID 26618866, 31324722]; LAMA5 (IntAct/BioGRID) [PMID 26618866]; LAMB3 (IntAct/BioGRID) [PMID 26618866, 31324722]; LAMC2 (IntAct) [PMID 31324722]; LAMP1 (IntAct/BioGRID) [PMID 26618866]; LAMP2 (IntAct) [PMID 36012204]; LAMTOR1 (IntAct) [PMID 36012204]; LAMTOR2 (IntAct) [PMID 36012204]; LANCL1 (IntAct/BioGRID) [PMID 26618866, 36012204]; LANCL2 (IntAct) [PMID 36012204]; LAP3 (IntAct) [PMID 36012204]; LARP1 (IntAct) [PMID 31324722, 36012204]; LARP4 (IntAct) [PMID 36012204]; LARP4B (IntAct) [PMID 36012204].
CFTR interacts with LARS1 (IntAct) [PMID 31324722, 36012204]; LARS2 (IntAct) [PMID 36012204]; LAS1L (IntAct) [PMID 36012204]; LASP1 (IntAct) [PMID 36012204]; LBR (IntAct) [PMID 36012204]; LCMT1 (IntAct) [PMID 35156780]; LCP1 (IntAct) [PMID 29924966]; LDHA (IntAct/BioGRID) [PMID 26618866, 29924966, 31324722, 36012204]; LDHAL6A (IntAct/BioGRID) [PMID 26618866]; LDHB (IntAct/BioGRID) [PMID 26618866, 29924966, 36012204]; LDLR (IntAct) [PMID 36012204]; LEMD3 (IntAct) [PMID 36012204]; LETM1 (IntAct) [PMID 36012204]; LGALS1 (IntAct) [PMID 29924966, 31324722]; LGALS14 (IntAct) [PMID 35156780]; LGALS2 (IntAct) [PMID 35156780]; LGALS3 (IntAct/BioGRID) [PMID 17110338]; LGALS3BP (IntAct/BioGRID) [PMID 26618866, 29924966]; LGALS4 (IntAct/BioGRID) [PMID 17110338]; LGALS9 (IntAct) [PMID 35156780]; LIAS (IntAct) [PMID 35156780]; LIG3 (IntAct) [PMID 36012204]; LIMA1 (IntAct/BioGRID) [PMID 17110338, 26618866, 29924966, 36012204]; LIMCH1 (IntAct/BioGRID) [PMID 26618866, 29924966]; LIMD1 (IntAct) [PMID 36012204].
CFTR interacts with LIN28B (IntAct) [PMID 36012204]; LIN7A (IntAct) [PMID 36012204]; LIN7C (IntAct/BioGRID) [PMID 17110338]; LINC03042 (IntAct) [PMID 35156780]; LLCFC1 (IntAct) [PMID 35156780]; LLGL1 (IntAct) [PMID 36012204]; LMAN1 (IntAct) [PMID 36012204]; LMAN2 (IntAct/BioGRID) [PMID 26618866, 36012204]; LMAN2L (IntAct) [PMID 36012204]; LMBR1L (IntAct) [PMID 35156780]; LMBRD2 (IntAct) [PMID 26618866]; LMF2 (IntAct) [PMID 26618866]; LMNA (IntAct/BioGRID) [PMID 17110338, 26618866, 29924966, 31324722, 36012204]; LMNB1 (IntAct/BioGRID) [PMID 26618866, 29924966, 31324722, 36012204]; LMNB2 (IntAct/BioGRID) [PMID 26618866, 31324722, 36012204]; LMO7 (IntAct/BioGRID) [PMID 17110338, 26618866, 29924966, 36012204]; LMTK2 (IntAct) [PMID 36012204]; LMX1B (IntAct) [PMID 35156780]; LNPK (IntAct) [PMID 36012204]; LONP1 (IntAct) [PMID 36012204]; LPAR2 (IntAct/HPRD) [PMID 16203867]; LPCAT1 (IntAct/BioGRID) [PMID 26618866, 36012204]; LPCAT4 (IntAct) [PMID 35156780]; LPP (IntAct) [PMID 36012204]; LRATD2 (IntAct) [PMID 36012204].
CFTR interacts with LRBA (IntAct/BioGRID) [PMID 26618866, 36012204]; LRCH2 (IntAct) [PMID 36012204]; LRCH3 (IntAct) [PMID 36012204]; LRFN1 (IntAct) [PMID 36012204]; LRFN4 (IntAct) [PMID 35156780]; LRP1 (IntAct) [PMID 36012204]; LRP2 (IntAct) [PMID 36012204]; LRP8 (IntAct) [PMID 36012204]; LRPPRC (IntAct/BioGRID) [PMID 26618866, 36012204]; LRRC1 (IntAct) [PMID 26618866, 36012204]; LRRC31 (IntAct) [PMID 31324722]; LRRC37B (IntAct) [PMID 35156780]; LRRC40 (IntAct) [PMID 36012204]; LRRC47 (IntAct) [PMID 36012204]; LRRC57 (IntAct) [PMID 35156780]; LRRC59 (IntAct) [PMID 31324722, 36012204]; LRRC7 (IntAct) [PMID 36012204]; LRRC8A (IntAct) [PMID 36012204]; LRRFIP1 (IntAct) [PMID 36012204]; LRRFIP2 (IntAct/BioGRID) [PMID 17110338, 26618866, 29924966, 36012204]; LRSAM1 (IntAct) [PMID 36012204]; LSG1 (IntAct) [PMID 36012204]; LSM14A (IntAct) [PMID 36012204]; LSM14B (IntAct) [PMID 31324722]; LSP1 (IntAct) [PMID 35156780].
CFTR interacts with LSR (IntAct) [PMID 36012204]; LSS (IntAct) [PMID 36012204]; LTF (IntAct/BioGRID) [PMID 26618866]; LTN1 (IntAct/BioGRID) [PMID 26618866]; LTV1 (IntAct) [PMID 36012204]; LUC7L2 (IntAct) [PMID 29924966]; LUM (IntAct) [PMID 35156780]; LURAP1L (IntAct) [PMID 35156780]; LUZP1 (IntAct) [PMID 36012204]; LYN (IntAct) [PMID 36012204]; LYPLA2 (IntAct) [PMID 36012204]; LYPLAL1 (IntAct) [PMID 36012204]; LYSMD3 (IntAct) [PMID 36012204]; LYZ (IntAct) [PMID 31324722]; LZIC (IntAct) [PMID 36012204]; LZTS2 (IntAct) [PMID 36012204]; M6PR (IntAct) [PMID 36012204]; MACC1 (IntAct) [PMID 26618866]; MACF1 (IntAct) [PMID 31324722, 36012204]; MACO1 (IntAct) [PMID 36012204]; MACROH2A1 (IntAct) [PMID 36012204]; MAD2L1 (IntAct) [PMID 36012204]; MAGEC3 (IntAct) [PMID 35156780]; MAGED1 (IntAct) [PMID 36012204]; MAGED2 (IntAct) [PMID 36012204].
CFTR interacts with MAGI1 (IntAct) [PMID 36012204]; MAGT1 (IntAct) [PMID 36012204]; MAIP1 (IntAct) [PMID 36012204]; MAL2 (IntAct) [PMID 31324722]; MAN1A1 (IntAct) [PMID 35156780]; MAN1B1 (IntAct) [PMID 26618866]; MAP1B (IntAct/BioGRID) [PMID 26618866, 36012204]; MAP2K1 (IntAct) [PMID 36012204]; MAP2K2 (IntAct) [PMID 36012204]; MAP2K3 (IntAct) [PMID 26618866]; MAP3K7 (IntAct) [PMID 36012204]; MAP4 (IntAct) [PMID 36012204]; MAP4K4 (IntAct) [PMID 36012204]; MAP7D1 (IntAct) [PMID 31324722]; MAPK1 (IntAct) [PMID 29924966, 36012204]; MAPK1IP1L (IntAct) [PMID 36012204]; MAPK3 (IntAct) [PMID 36012204]; MAPRE1 (IntAct) [PMID 36012204]; MAPRE2 (IntAct) [PMID 36012204]; MARCHF2 (BioGRID) [PMID 23818989, 27308891]; MARCKS (IntAct/BioGRID) [PMID 26618866, 29924966, 36012204]; MARCKSL1 (IntAct/BioGRID) [PMID 17110338, 36012204]; MARK2 (IntAct) [PMID 36012204]; MARK3 (IntAct) [PMID 36012204]; MARS1 (IntAct/BioGRID) [PMID 26618866, 29924966, 31324722, 36012204].
CFTR interacts with MARVELD2 (IntAct) [PMID 36012204]; MAST2 (IntAct) [PMID 36012204]; MAT2A (IntAct/BioGRID) [PMID 26618866, 29924966, 36012204]; MATR3 (IntAct) [PMID 36012204]; MAVS (IntAct) [PMID 36012204]; MBOAT7 (IntAct) [PMID 36012204]; MC1R (IntAct/BioGRID) [PMID 26618866]; MC3R (IntAct) [PMID 35156780]; MCAM (IntAct) [PMID 31324722, 36012204]; MCCC1 (IntAct) [PMID 36012204]; MCCC2 (IntAct) [PMID 35156780, 36012204]; MCL1 (IntAct) [PMID 36012204]; MCM2 (IntAct/BioGRID) [PMID 26618866, 36012204]; MCM3 (IntAct) [PMID 36012204]; MCM4 (IntAct/BioGRID) [PMID 26618866, 36012204]; MCM5 (IntAct) [PMID 29924966, 36012204]; MCM6 (IntAct/BioGRID) [PMID 26618866, 36012204]; MCM7 (IntAct/BioGRID) [PMID 26618866, 29924966, 36012204]; MCMBP (IntAct) [PMID 36012204]; MCPH1 (IntAct) [PMID 35156780]; MCRS1 (IntAct) [PMID 36012204]; MCTS1 (IntAct) [PMID 36012204]; MCU (IntAct) [PMID 36012204]; MDC1 (IntAct) [PMID 36012204]; MDH1 (IntAct) [PMID 26618866].
CFTR interacts with MDH2 (IntAct/BioGRID) [PMID 26618866, 29924966, 36012204]; MDN1 (IntAct/BioGRID) [PMID 26618866, 36012204]; MED11 (IntAct) [PMID 35156780]; MED12 (BioGRID) [PMID 17110338]; MED23 (IntAct) [PMID 36012204]; MEIOB (IntAct) [PMID 35156780]; MELTF (IntAct) [PMID 29924966, 35156780]; MEN1 (IntAct/BioGRID) [PMID 26618866]; MEST (IntAct) [PMID 29924966, 31324722]; METTL14 (IntAct) [PMID 35156780]; METTL15 (IntAct) [PMID 36012204]; METTL2A (IntAct) [PMID 35156780]; MFAP3 (IntAct) [PMID 36012204]; MGAT5B (IntAct) [PMID 35156780]; MGP (IntAct) [PMID 35156780]; MGST3 (IntAct) [PMID 36012204]; MIA2 (IntAct) [PMID 36012204]; MIA3 (IntAct) [PMID 36012204]; MIB1 (IntAct) [PMID 36012204]; MICAL2 (IntAct) [PMID 31324722]; MICALL1 (IntAct) [PMID 36012204]; MICOS13 (IntAct) [PMID 36012204]; MICU1 (IntAct) [PMID 36012204]; MICU2 (IntAct) [PMID 36012204]; MID1 (IntAct) [PMID 36012204].
CFTR interacts with MIER2 (IntAct) [PMID 35156780]; MIF (IntAct) [PMID 29924966, 31324722, 36012204]; MINK1 (IntAct) [PMID 36012204]; MKI67 (IntAct) [PMID 36012204]; MKRN2 (IntAct) [PMID 36012204]; MLEC (IntAct) [PMID 26618866, 36012204]; MLKL (IntAct) [PMID 36012204]; MMGT1 (IntAct) [PMID 36012204]; MMS19 (IntAct/BioGRID) [PMID 26618866, 36012204]; MOB1A (IntAct) [PMID 36012204]; MOB4 (IntAct) [PMID 29924966]; MOGS (IntAct) [PMID 36012204]; MON2 (IntAct) [PMID 36012204]; MORN3 (IntAct) [PMID 35156780]; MOS (IntAct) [PMID 35156780]; MOSPD2 (IntAct) [PMID 36012204]; MOV10 (IntAct/BioGRID) [PMID 26618866]; MPC2 (IntAct) [PMID 36012204]; MPDZ (IntAct) [PMID 36012204]; MPG (IntAct) [PMID 36012204]; MPI (IntAct) [PMID 35156780]; MPP1 (IntAct) [PMID 36012204]; MPP2 (IntAct) [PMID 36012204]; MPP7 (IntAct) [PMID 36012204]; MPRIP (IntAct/BioGRID) [PMID 26618866, 29924966, 36012204].
CFTR interacts with MPST (IntAct) [PMID 36012204]; MPZL1 (IntAct) [PMID 36012204]; MRC2 (IntAct) [PMID 36012204]; MRE11 (IntAct) [PMID 36012204]; MREG (IntAct) [PMID 35156780]; MRI1 (IntAct/BioGRID) [PMID 26618866, 36012204]; MRM3 (IntAct) [PMID 36012204]; MRPL10 (IntAct) [PMID 36012204]; MRPL11 (IntAct/BioGRID) [PMID 26618866]; MRPL13 (IntAct) [PMID 36012204]; MRPL14 (IntAct) [PMID 36012204]; MRPL16 (IntAct) [PMID 36012204]; MRPL22 (IntAct) [PMID 36012204]; MRPL24 (IntAct) [PMID 36012204]; MRPL33 (IntAct) [PMID 36012204]; MRPL37 (IntAct) [PMID 36012204]; MRPL38 (IntAct) [PMID 36012204]; MRPL41 (IntAct/BioGRID) [PMID 26618866]; MRPL43 (IntAct) [PMID 36012204]; MRPL44 (IntAct) [PMID 36012204]; MRPL9 (IntAct) [PMID 36012204]; MRPS10 (IntAct) [PMID 36012204]; MRPS11 (IntAct) [PMID 36012204]; MRPS14 (IntAct) [PMID 36012204]; MRPS15 (IntAct) [PMID 36012204].
CFTR interacts with MRPS18A (IntAct) [PMID 36012204]; MRPS2 (IntAct) [PMID 36012204]; MRPS21 (IntAct) [PMID 36012204]; MRPS22 (IntAct) [PMID 36012204]; MRPS24 (IntAct) [PMID 36012204]; MRPS25 (IntAct) [PMID 36012204]; MRPS27 (IntAct) [PMID 35156780, 36012204]; MRPS30 (IntAct/BioGRID) [PMID 26618866]; MRPS31 (IntAct) [PMID 36012204]; MRPS34 (IntAct) [PMID 36012204]; MRPS35 (IntAct) [PMID 36012204]; MRPS5 (IntAct) [PMID 36012204]; MRPS9 (IntAct) [PMID 36012204]; MRTO4 (IntAct) [PMID 36012204]; MS4A5 (IntAct/BioGRID) [PMID 17110338]; MSH2 (IntAct) [PMID 36012204]; MSH4 (IntAct) [PMID 35156780]; MSH6 (IntAct) [PMID 36012204]; MSI1 (IntAct) [PMID 36012204]; MSI2 (IntAct) [PMID 36012204]; MSMO1 (IntAct) [PMID 36012204]; MSN (IntAct/BioGRID) [PMID 26618866, 36012204]; MSTO1 (IntAct) [PMID 36012204]; MT-CO2 (IntAct) [PMID 26618866, 36012204]; MTA2 (IntAct) [PMID 36012204].
CFTR interacts with MTARC1 (IntAct) [PMID 36012204]; MTCH2 (IntAct) [PMID 26618866, 36012204]; MTDH (IntAct) [PMID 36012204]; MTFP1 (IntAct) [PMID 36012204]; MTFR2 (IntAct) [PMID 35156780, 36012204]; MTG2 (IntAct) [PMID 29924966]; MTHFD1 (IntAct/BioGRID) [PMID 26618866, 29924966, 36012204]; MTHFD1L (IntAct) [PMID 36012204]; MTHFD2 (IntAct) [PMID 36012204]; MTMR14 (IntAct) [PMID 35156780]; MTOR (IntAct/BioGRID) [PMID 26618866, 36012204]; MTPAP (IntAct) [PMID 36012204]; MTPN (IntAct) [PMID 29924966, 36012204]; MTRES1 (IntAct) [PMID 35156780]; MTREX (IntAct) [PMID 36012204]; MTX1 (IntAct) [PMID 36012204]; MUC13 (IntAct/BioGRID) [PMID 17110338]; MUC2 (IntAct) [PMID 17110338]; MVB12A (IntAct) [PMID 36012204]; MVP (IntAct/BioGRID) [PMID 26618866, 29924966]; MX1 (IntAct/BioGRID) [PMID 26618866]; MX2 (IntAct/BioGRID) [PMID 26618866]; MXRA7 (IntAct) [PMID 36012204]; MYADM (IntAct) [PMID 31324722, 35156780]; MYBBP1A (IntAct) [PMID 29924966, 36012204].
CFTR interacts with MYCBP2 (IntAct) [PMID 36012204]; MYDGF (IntAct) [PMID 36012204]; MYEF2 (IntAct) [PMID 36012204]; MYEOV (IntAct) [PMID 35156780]; MYH1 (IntAct/BioGRID) [PMID 26618866]; MYH10 (IntAct/BioGRID) [PMID 26618866, 29924966, 36012204]; MYH11 (IntAct/BioGRID) [PMID 26618866, 29924966]; MYH13 (IntAct/BioGRID) [PMID 26618866]; MYH14 (IntAct/BioGRID) [PMID 26618866, 29924966, 36012204]; MYH2 (IntAct/BioGRID) [PMID 26618866]; MYH3 (IntAct/BioGRID) [PMID 26618866]; MYH4 (IntAct/BioGRID) [PMID 26618866]; MYH6 (IntAct/BioGRID) [PMID 26618866]; MYH7 (IntAct/BioGRID) [PMID 26618866]; MYH7B (IntAct/BioGRID) [PMID 26618866]; MYH8 (IntAct/BioGRID) [PMID 26618866]; MYH9 (IntAct/BioGRID) [PMID 22038833, 26618866, 29924966, 36012204]; MYL1 (IntAct) [PMID 36012204]; MYL12A (IntAct/BioGRID) [PMID 26618866, 29924966, 36012204]; MYL12B (IntAct) [PMID 29924966]; MYL6 (IntAct/BioGRID) [PMID 26618866, 29924966, 36012204]; MYL6B (IntAct) [PMID 29924966]; MYL9 (IntAct/BioGRID) [PMID 26618866, 29924966]; MYLK2 (IntAct) [PMID 35156780]; MYO18A (IntAct/BioGRID) [PMID 26618866, 29924966, 36012204].
CFTR interacts with MYO1A (IntAct/BioGRID) [PMID 26618866]; MYO1B (IntAct/BioGRID) [PMID 26618866, 29924966, 36012204]; MYO1C (IntAct/BioGRID) [PMID 26618866, 29924966, 36012204]; MYO1D (IntAct/BioGRID) [PMID 26618866, 29924966, 36012204]; MYO1E (IntAct) [PMID 29924966, 36012204]; MYO1G (IntAct/BioGRID) [PMID 26618866, 29924966]; MYO5A (IntAct) [PMID 29924966]; MYO5B (IntAct) [PMID 29924966]; MYO5C (IntAct) [PMID 29924966]; MYO6 (IntAct/BioGRID) [PMID 20351096, 26618866, 29924966, 36012204]; MYOF (IntAct) [PMID 29924966]; MYOG (IntAct) [PMID 35156780]; NAA10 (IntAct) [PMID 35156780, 36012204]; NAA15 (IntAct) [PMID 36012204]; NAA50 (IntAct) [PMID 29924966]; NACA (IntAct) [PMID 36012204]; NAGK (IntAct) [PMID 26618866]; NAMPT (IntAct) [PMID 29924966, 31324722, 36012204]; NAP1L1 (IntAct/BioGRID) [PMID 26618866, 36012204]; NAP1L4 (IntAct) [PMID 36012204]; NAPG (IntAct) [PMID 36012204]; NASP (IntAct) [PMID 36012204]; NAT10 (IntAct) [PMID 36012204]; NBAS (IntAct) [PMID 26618866, 36012204]; NBR1 (IntAct) [PMID 36012204].
CFTR interacts with NCAM1 (IntAct) [PMID 36012204]; NCAPD2 (IntAct/BioGRID) [PMID 26618866, 36012204]; NCAPG (IntAct/BioGRID) [PMID 26618866, 36012204]; NCAPG2 (IntAct) [PMID 26618866]; NCAPH (IntAct/BioGRID) [PMID 26618866, 36012204]; NCBP1 (IntAct/BioGRID) [PMID 26618866]; NCBP2 (IntAct/BioGRID) [PMID 26618866]; NCCRP1 (IntAct) [PMID 35156780]; NCDN (IntAct) [PMID 36012204]; NCEH1 (IntAct/BioGRID) [PMID 26618866]; NCK1 (IntAct) [PMID 36012204]; NCKAP1 (IntAct) [PMID 36012204]; NCKIPSD (IntAct) [PMID 36012204]; NCL (IntAct) [PMID 29924966, 36012204]; NCLN (IntAct) [PMID 26618866, 36012204]; NCOA7 (IntAct) [PMID 36012204]; NCR3LG1 (IntAct) [PMID 36012204]; NCS1 (IntAct) [PMID 36012204]; NCSTN (IntAct) [PMID 36012204]; NDC1 (IntAct) [PMID 36012204]; NDE1 (IntAct) [PMID 36012204]; NDRG1 (IntAct) [PMID 36012204]; NDRG3 (IntAct) [PMID 36012204]; NDUFA10 (IntAct) [PMID 36012204]; NDUFA12 (IntAct) [PMID 36012204].
CFTR interacts with NDUFA13 (IntAct) [PMID 36012204]; NDUFA4 (IntAct) [PMID 36012204]; NDUFA6 (IntAct) [PMID 36012204]; NDUFA9 (IntAct/BioGRID) [PMID 26618866]; NDUFAF2 (IntAct) [PMID 36012204]; NDUFB4 (IntAct) [PMID 36012204]; NDUFS1 (IntAct/BioGRID) [PMID 26618866, 36012204]; NDUFS2 (IntAct) [PMID 36012204]; NDUFS3 (IntAct) [PMID 26618866]; NDUFS7 (IntAct) [PMID 36012204]; NDUFS8 (IntAct) [PMID 36012204]; NDUFV1 (IntAct) [PMID 36012204]; NEBL (IntAct) [PMID 36012204]; NECAP2 (IntAct) [PMID 36012204]; NECTIN2 (IntAct) [PMID 36012204]; NECTIN3 (IntAct) [PMID 36012204]; NEDD4 (IntAct/BioGRID) [PMID 19617352, 25384981, 29924966, 36012204]; NEDD4L (IntAct) [PMID 26618866, 29924966, 36012204]; NEFL (IntAct) [PMID 36012204]; NEFM (IntAct) [PMID 36012204]; NEK7 (IntAct) [PMID 36012204]; NEK9 (IntAct) [PMID 36012204]; NENF (IntAct) [PMID 36012204]; NEO1 (IntAct) [PMID 36012204]; NEU4 (IntAct) [PMID 35156780].
CFTR interacts with NEXN (IntAct) [PMID 36012204]; NF2 (IntAct) [PMID 36012204]; NFIL3 (IntAct) [PMID 35156780]; NFKB2 (IntAct) [PMID 36012204]; NFS1 (IntAct) [PMID 36012204]; NFXL1 (IntAct) [PMID 36012204]; NHERF1 (BIND/IntAct/DIP/BioGRID/HPRD) [PMID 9613608, 9671706, 9677412, 9843494, 10852925, 12403779 and 10 more]; NHERF2 (BIND/IntAct/BioGRID/HPRD) [PMID 10893422, 12369822, 16203867, 17110338, 26618866, 28360110 and 2 more]; NHERF4 (BioGRID/HPRD) [PMID 1553237, 12615054]; NHLH2 (IntAct) [PMID 35156780]; NHLRC2 (IntAct) [PMID 36012204]; NHS (BioGRID) [PMID 14595111]; NHSL3 (IntAct) [PMID 31324722, 36012204]; NIBAN2 (IntAct) [PMID 26618866, 29924966, 36012204]; NIP7 (IntAct) [PMID 36012204]; NIPBL (IntAct) [PMID 36012204]; NIPSNAP1 (IntAct) [PMID 26618866, 36012204]; NIPSNAP2 (IntAct) [PMID 36012204]; NISCH (IntAct) [PMID 36012204]; NIT2 (IntAct) [PMID 35156780]; NKRF (IntAct) [PMID 36012204]; NMD3 (IntAct) [PMID 36012204]; NME1 (IntAct/BioGRID) [PMID 26618866, 36012204]; NME2 (IntAct) [PMID 36012204]; NME6 (IntAct) [PMID 36012204].
CFTR interacts with NMRAL1 (IntAct/BioGRID) [PMID 26618866]; NNT (IntAct) [PMID 36012204]; NOB1 (IntAct) [PMID 36012204]; NOC2L (IntAct) [PMID 36012204]; NOC3L (IntAct) [PMID 36012204]; NOC4L (IntAct) [PMID 36012204]; NOD1 (IntAct) [PMID 35156780]; NOL10 (IntAct) [PMID 36012204]; NOL6 (IntAct) [PMID 36012204]; NOL9 (IntAct) [PMID 36012204]; NOM1 (IntAct) [PMID 36012204]; NOMO1 (IntAct) [PMID 26618866]; NOMO2 (IntAct) [PMID 26618866]; NOMO3 (IntAct) [PMID 36012204]; NONO (IntAct) [PMID 29924966, 31324722, 36012204]; NOP2 (IntAct) [PMID 36012204]; NOP53 (IntAct/BioGRID) [PMID 26618866, 35156780]; NOP56 (IntAct) [PMID 36012204]; NOP58 (IntAct) [PMID 36012204]; NOS1AP (IntAct) [PMID 36012204]; NOTCH1 (IntAct) [PMID 36012204]; NOTCH2 (IntAct) [PMID 36012204]; NPC1 (IntAct) [PMID 26618866]; NPEPPS (IntAct/BioGRID) [PMID 17110338, 26618866, 29924966, 36012204]; NPLOC4 (IntAct) [PMID 36012204].
CFTR interacts with NPM1 (IntAct) [PMID 29924966, 31324722, 36012204]; NPM3 (IntAct) [PMID 36012204]; NR2F2 (IntAct) [PMID 36012204]; NRAS (IntAct) [PMID 36012204]; NRIP3 (IntAct/BioGRID) [PMID 17110338, 35156780]; NSA2 (IntAct) [PMID 36012204]; NSDHL (IntAct) [PMID 36012204]; NSF (IntAct) [PMID 36012204]; NSFL1C (IntAct) [PMID 36012204]; NSUN2 (IntAct) [PMID 29924966, 31324722, 36012204]; NSUN5 (IntAct) [PMID 36012204]; NT5DC1 (IntAct) [PMID 36012204]; NT5DC2 (IntAct) [PMID 36012204]; NT5E (IntAct) [PMID 29924966]; NTPCR (IntAct/BioGRID) [PMID 26618866, 36012204]; NUB1 (IntAct) [PMID 36012204]; NUBPL (IntAct) [PMID 36012204]; NUDC (IntAct) [PMID 29924966, 36012204]; NUDCD2 (IntAct) [PMID 36012204]; NUDCD3 (IntAct) [PMID 36012204]; NUDT1 (IntAct) [PMID 35156780]; NUDT21 (IntAct) [PMID 36012204]; NUFIP2 (IntAct) [PMID 36012204]; NUMA1 (IntAct) [PMID 36012204]; NUMB (IntAct) [PMID 36012204].
CFTR interacts with NUP107 (IntAct) [PMID 36012204]; NUP133 (IntAct) [PMID 36012204]; NUP153 (IntAct) [PMID 36012204]; NUP155 (IntAct) [PMID 26618866, 36012204]; NUP160 (IntAct) [PMID 36012204]; NUP188 (IntAct) [PMID 26618866, 29924966, 36012204]; NUP205 (IntAct) [PMID 26618866, 36012204]; NUP210 (IntAct/BioGRID) [PMID 26618866, 36012204]; NUP214 (IntAct) [PMID 36012204]; NUP35 (IntAct) [PMID 36012204]; NUP42 (IntAct) [PMID 36012204]; NUP50 (IntAct) [PMID 36012204]; NUP54 (IntAct) [PMID 36012204]; NUP58 (IntAct) [PMID 36012204]; NUP62 (IntAct) [PMID 36012204]; NUP85 (IntAct) [PMID 36012204]; NUP88 (IntAct) [PMID 36012204]; NUP93 (IntAct) [PMID 36012204]; NUP98 (IntAct) [PMID 36012204]; NVL (IntAct) [PMID 36012204]; NXF1 (IntAct) [PMID 36012204]; OAT (IntAct) [PMID 26618866, 36012204]; OBSL1 (IntAct) [PMID 36012204]; OCIAD1 (IntAct) [PMID 36012204]; OCLN (IntAct) [PMID 36012204].
CFTR interacts with OCRL (IntAct) [PMID 36012204]; OGA (IntAct) [PMID 36012204]; OGDH (IntAct) [PMID 26618866, 29924966]; OGT (IntAct) [PMID 36012204]; OLA1 (IntAct) [PMID 36012204]; OLFM4 (IntAct) [PMID 35156780]; OPA1 (IntAct) [PMID 36012204]; OPA3 (IntAct) [PMID 36012204]; OPTN (IntAct) [PMID 35156780]; OR4D11 (BioGRID) [PMID 17110338]; ORC5 (IntAct) [PMID 36012204]; OSBP (IntAct) [PMID 36012204]; OSBPL11 (IntAct) [PMID 36012204]; OSBPL3 (IntAct) [PMID 36012204]; OSBPL6 (IntAct) [PMID 36012204]; OSBPL8 (IntAct) [PMID 36012204]; OSBPL9 (IntAct) [PMID 36012204]; OSGEP (IntAct) [PMID 31324722]; OSMR (IntAct) [PMID 26618866]; OSTM1 (IntAct) [PMID 35156780]; OTC (IntAct) [PMID 35156780]; OTUB1 (IntAct) [PMID 29924966, 36012204]; OTUD4 (IntAct) [PMID 36012204]; OTUD6A (IntAct) [PMID 35156780]; OTULIN (IntAct/BioGRID) [PMID 26618866].
CFTR interacts with OXA1L (IntAct) [PMID 36012204]; OXCT1 (IntAct) [PMID 36012204]; OXSR1 (IntAct) [PMID 36012204]; P2RY6 (IntAct) [PMID 35156780]; P3H1 (IntAct) [PMID 36012204]; P4HA1 (IntAct/BioGRID) [PMID 17110338, 36012204]; P4HA2 (IntAct) [PMID 26618866, 36012204]; P4HB (IntAct/BioGRID) [PMID 26618866, 29924966, 36012204]; PA2G4 (IntAct) [PMID 36012204]; PABPC1 (IntAct/BioGRID) [PMID 26618866, 36012204]; PABPC1L (IntAct/BioGRID) [PMID 26618866]; PABPC3 (IntAct/BioGRID) [PMID 26618866]; PABPC4 (IntAct/BioGRID) [PMID 26618866, 31324722, 36012204]; PABPC5 (IntAct/BioGRID) [PMID 26618866]; PABPN1 (IntAct) [PMID 36012204]; PACSIN2 (IntAct) [PMID 36012204]; PACSIN3 (IntAct) [PMID 36012204]; PAG1 (IntAct) [PMID 36012204]; PAICS (IntAct) [PMID 31324722, 36012204]; PAIP1 (IntAct) [PMID 36012204]; PAK2 (IntAct) [PMID 36012204]; PAK4 (IntAct) [PMID 36012204]; PALD1 (IntAct) [PMID 36012204]; PALLD (IntAct) [PMID 29924966, 36012204]; PALM (IntAct) [PMID 36012204].
CFTR interacts with PALM2AKAP2 (IntAct) [PMID 36012204]; PALS1 (IntAct) [PMID 36012204]; PALS2 (IntAct) [PMID 36012204]; PARD3 (IntAct) [PMID 36012204]; PARD6B (IntAct) [PMID 36012204]; PARK7 (IntAct/BioGRID) [PMID 26618866, 29924966, 36012204]; PARP1 (IntAct) [PMID 31324722, 36012204]; PARP16 (IntAct) [PMID 36012204]; PARP4 (IntAct) [PMID 29924966]; PARVA (IntAct) [PMID 36012204]; PATJ (IntAct) [PMID 36012204]; PATL1 (IntAct) [PMID 36012204]; PAWR (IntAct/BioGRID) [PMID 26618866, 29924966, 36012204]; PBDC1 (IntAct) [PMID 35156780]; PBK (IntAct) [PMID 36012204]; PBX3 (IntAct) [PMID 35156780]; PBX4 (IntAct) [PMID 35156780]; PC (IntAct) [PMID 36012204]; PCBP1 (IntAct) [PMID 29924966, 36012204]; PCBP2 (IntAct/BioGRID) [PMID 26618866, 29924966, 36012204]; PCBP3 (IntAct/BioGRID) [PMID 26618866]; PCCA (IntAct) [PMID 36012204]; PCCB (IntAct) [PMID 36012204]; PCDH10 (IntAct) [PMID 36012204]; PCDH7 (IntAct) [PMID 36012204].
CFTR interacts with PCDHB8 (BioGRID) [PMID 17110338]; PCDHGB5 (IntAct) [PMID 26618866]; PCF11 (IntAct/BioGRID) [PMID 26618866]; PCID2 (IntAct) [PMID 36012204]; PCK2 (IntAct) [PMID 36012204]; PCM1 (IntAct) [PMID 36012204]; PCMT1 (IntAct/BioGRID) [PMID 17110338, 26618866, 29924966, 36012204]; PCNA (IntAct) [PMID 29924966, 31324722, 36012204]; PCNP (IntAct) [PMID 36012204]; PCNT (IntAct) [PMID 36012204]; PCP4L1 (IntAct) [PMID 35156780]; PCYOX1 (IntAct) [PMID 36012204]; PDCD10 (IntAct) [PMID 36012204]; PDCD11 (IntAct) [PMID 36012204]; PDCD2L (IntAct) [PMID 29924966]; PDCD5 (IntAct) [PMID 36012204]; PDCD6 (IntAct/BioGRID) [PMID 17110338, 26618866, 31324722, 36012204]; PDCD6IP (IntAct) [PMID 31324722, 36012204]; PDE12 (IntAct) [PMID 36012204]; PDE8A (IntAct) [PMID 36012204]; PDHA1 (IntAct) [PMID 35156780, 36012204]; PDHB (IntAct) [PMID 26618866, 36012204]; PDHX (IntAct) [PMID 36012204]; PDIA3 (IntAct/BioGRID) [PMID 26618866, 31324722, 35156780, 36012204]; PDIA4 (IntAct/BioGRID) [PMID 26618866, 29924966, 31324722, 36012204].
CFTR interacts with PDIA6 (IntAct/BioGRID) [PMID 26618866, 29924966, 36012204]; PDK1 (IntAct) [PMID 36012204]; PDK3 (IntAct) [PMID 36012204]; PDLIM1 (IntAct) [PMID 26618866, 36012204]; PDLIM3 (IntAct) [PMID 36012204]; PDLIM4 (IntAct) [PMID 31324722]; PDLIM5 (IntAct) [PMID 29924966, 36012204]; PDLIM7 (IntAct) [PMID 29924966, 36012204]; PDPK1 (IntAct) [PMID 36012204]; PDS5A (IntAct) [PMID 36012204]; PDS5B (IntAct) [PMID 36012204]; PDXDC1 (IntAct/BioGRID) [PMID 26618866, 36012204]; PDXK (IntAct/BioGRID) [PMID 26618866]; PDXP (IntAct) [PMID 36012204]; PDZD11 (IntAct) [PMID 36012204]; PDZD8 (IntAct) [PMID 36012204]; PDZK1 (IntAct/BioGRID/HPRD) [PMID 9843494, 11051556, 12471024, 18045536]; PEAK1 (IntAct) [PMID 36012204]; PEBP1 (IntAct) [PMID 36012204]; PEF1 (IntAct) [PMID 36012204]; PELO (IntAct) [PMID 36012204]; PES1 (IntAct) [PMID 36012204]; PEX13 (IntAct) [PMID 36012204]; PEX14 (IntAct) [PMID 36012204]; PEX19 (IntAct) [PMID 29924966, 36012204].
CFTR interacts with PEX6 (IntAct) [PMID 26618866]; PFAS (IntAct) [PMID 36012204]; PFDN2 (IntAct) [PMID 29924966, 36012204]; PFKL (IntAct/BioGRID) [PMID 26618866, 29924966, 36012204]; PFKM (IntAct) [PMID 26618866]; PFKP (IntAct) [PMID 29924966]; PFN1 (IntAct/BioGRID) [PMID 26618866, 29924966, 36012204]; PFN2 (IntAct) [PMID 36012204]; PGAM1 (IntAct/BioGRID) [PMID 26618866, 29924966, 36012204]; PGAM2 (IntAct/BioGRID) [PMID 26618866]; PGAM4 (IntAct/BioGRID) [PMID 26618866]; PGAM5 (IntAct) [PMID 36012204]; PGAP2 (IntAct) [PMID 35156780]; PGD (IntAct) [PMID 26618866, 36012204]; PGK1 (IntAct/BioGRID) [PMID 26618866, 36012204]; PGM3 (IntAct) [PMID 36012204]; PGP (IntAct) [PMID 36012204]; PGRMC1 (IntAct/BioGRID) [PMID 26618866, 29924966, 36012204]; PGRMC2 (IntAct/BioGRID) [PMID 26618866, 36012204]; PHACTR4 (IntAct) [PMID 36012204]; PHB1 (IntAct/BioGRID) [PMID 26618866, 29924966, 31324722, 36012204]; PHB2 (IntAct) [PMID 29924966, 36012204]; PHC2 (IntAct) [PMID 36012204]; PHF3 (IntAct) [PMID 36012204]; PHF6 (IntAct) [PMID 36012204].